Danio kerri: curated Gene Ontology annotations
Source: UniProt-GOA
Evidence codes: ISS sequence or structural similarity

morphogen activity (molecular function, GO:0016015)
- dhh (Desert hedgehog protein): enables, ISS

smoothened signaling pathway (biological process, GO:0007224)
- dhh: involved in, ISS

extracellular region (cellular component, GO:0005576)
- dhh: is active in, ISS
